# biliary tract disease

Organism: Homo sapiens
Source: Harmonizome dataset DISEASES Curated Gene-Disease Association Evidence Scores
Set type: disease
Association: gene-disease associations by integrating evidence from manual literature curation
Measurement: association by literature curation

Genes (8):
- ABCB11 (ATP binding cassette subfamily B member 11)
- AKR1D1 (aldo-keto reductase family 1 member D1)
- SLC25A13 (solute carrier family 25 member 13)
- AMACR (alpha-methylacyl-CoA racemase)
- ABCB4 (ATP binding cassette subfamily B member 4)
- ATP8B1 (ATPase phospholipid transporting 8B1)
- HSD3B7 (hydroxy-delta-5-steroid dehydrogenase, 3 beta- and steroid delta-isomerase 7)
- CYP7B1 (cytochrome P450 family 7 subfamily B member 1)
